# Protein-N-terminal Amino-Acid Acetyltransferase Activity (GO:0004596)

Organism: Homo sapiens
Source: Enrichr library GO Molecular Function 2026
Set type: genes annotated to a Gene Ontology molecular function
Resource: http://www.geneontology.org/

Genes (9):
- NAA30 (N-alpha-acetyltransferase 30, NatC catalytic subunit)
- NAA20 (N-alpha-acetyltransferase 20, NatB catalytic subunit)
- NAA10 (N-alpha-acetyltransferase 10, NatA catalytic subunit)
- NAA11 (N-alpha-acetyltransferase 11, NatA catalytic subunit)
- NAT9 (N-acetyltransferase 9)
- NAA50 (N-alpha-acetyltransferase 50, NatE catalytic subunit)
- NAA80 (N-alpha-acetyltransferase 80, NatH catalytic subunit)
- NAA40 (N-alpha-acetyltransferase 40, NatD catalytic subunit)
- NAA60 (N-alpha-acetyltransferase 60, NatF catalytic subunit)
